acetylcholine receptor inhibitor activity
Drosophila melanogaster, Gene Ontology annotations

Binds to and stops, prevents or reduces the activity of an acetylcholine receptor.

Identifier: GO:0030550
Parent terms: is a signaling receptor inhibitor activity; is a acetylcholine receptor regulator activity
Aspect: molecular function
Evidence codes: IGI genetic interaction

Genes annotated directly (1):
- qvr (quiver): enables, IGI with nAChRalpha3 PMID:24613312; IGI with nAChRbeta3 PMID:24613312
